Negative Regulation Of PI3K/AKT Network R-HSA-199418
Homo sapiens, Enrichr library Reactome 2022

Set type: genes taking part in a curated pathway
Resource: https://reactome.org/download-data

Genes (113):
AKT1, AKT2, AKT3, AREG, BTC, CD19, CD28, CD80, CD86, CLSTN1, EGF, EGFR, EPGN, ERBB2, ERBB3, ERBB4, EREG, ESR1, ESR2, FGF1, FGF10, FGF13, FGF16, FGF17, FGF18,
FGF19, FGF20, FGF22, FGF23, FGF3, FGF4, FGF5, FGF6, FGF7, FGF8, FGF9, FGFR1, FGFR2, FGFR3, FGFR4, FLT3, FLT3LG, FRS2, FYN, GAB2, GRB2, HBEGF, ICOS, IER3, IL1RAP,
IL33, IL33R, INS, INSR, IRAK1, IRAK4, IRS1, IRS2, KIT, KITLG, KL, KLB, LCK, MAPK1, MAPK3, MYD88, NRG1, NRG2, NRG3, NRG4, PDGFA, PDGFB, PDGFRA, PDGFRB, PHLPP1,
PHLPP2, PIGU, PIK3AP1, PIK3CA, PIK3CB, PIK3R1, PIK3R2, PIK3R3, PIP4K2A, PIP4K2B, PIP4K2C, PIP5K1A, PIP5K1B, PIP5K1C, PPP2CA, PPP2CB, PPP2R1A, PPP2R1B, PPP2R5A, PPP2R5B, PPP2R5C, PPP2R5D, PPP2R5E, PTEN, PTPN11,
RAC2, RHOG, RNASE1, RNMT, SOS1, SRC, STRN, TGFA, THEM4, TRAF6, TRAT1, TRIB3, VAV1
